# positive regulation of lymphocyte mediated immunity

Organism: Rattus norvegicus
Source: Gene Ontology annotations
Aspect: biological process
Evidence codes: IEA electronic annotation

Any process that activates or increases the frequency, rate, or extent of lymphocyte mediated immunity.

Genes annotated directly (1):
- Il12b (interleukin 12B): involved in, IEA

Further genes annotated to more specific terms (149):
Tnf LOC120098769 Tap2 Rsad2 Nectin2 Sectm1b Stx7 Nsd2 Clnk RT1-Db1 Nmu Exosc3 Sectm1a Cd160 Dpp4 Igh-6 Klri1 Il18 RT1-M1-5 Mad2l2 Cd226 LOC134481532 Tp53bp1 C10h17orf99 Prkaa1
Rasgrp4 Cd28 Ncr3 Cd40 Fcer2 Il18r1 Btk H60al RT1-A1 Hpx Mr1 Hmces Fadd Kmt5b C3 Lamp1 RT1-CE16 Cd1d1 Hspa1b Fcer1g Cd7 Klrc1 Fcgr1a RT1-CE5 Klhl22
Fcer1a Exosc6 Tgfb1 Zbtb1 Pms2 Ptprc Map3k7 Gata3 Kmt5c Ap1g1 Fzd5 Msh2 Crtam Shld1 H2-m10.6l Il6 Raet1ll1 Stat5b Mlh1 Klrc2 Klrh1 RT1-Da Slamf1 LOC120093164 Stat6
Raet1d Tbx21 Shld3 Hspa1a Fbxo38 Il1b Azgp1 Tfrc Prkcz Cd55 Traf2 Il1r1 Ywhag Nod2 Dennd1b Klre1 Zp3 Tnfsf13 Fcgr2a Klrd1 Traf6 Il21 Sh2d1b2 Il23a Nmur1
Il4 B2m Rasgrp1 Foxp3 Malt1 Atad5 Cd81 Sash3 Bid P2rx7 Il2 Gimap5 Il18rap Il12a RT1-A2 Trem2 Nlrp3 Slc22a13 Klrk1 Rif1 RT1-M3-1 Paxip1 Vav1 Ly49s3 RT1-M2
RT1-A Pvr Hspd1 Cd24 Hspa8 Xcl1 Raet1l Cyrib Tnfsf4 Stat5a Sh2d1a Pagr1 Lta Pik3c3 Cadm1 Shld2 Klri2 Igg-2a RT1-M6-2 Slamf6 Lag3 Clcf1 Ifng Arid5a

Identifier: GO:0002708
Synonyms: up regulation of lymphocyte mediated immunity; up-regulation of lymphocyte mediated immunity; upregulation of lymphocyte mediated immunity
Parent terms: is a positive regulation of leukocyte mediated immunity; is a regulation of lymphocyte mediated immunity
Regulates: positively regulates lymphocyte mediated immunity
Child terms with annotated genes: positive regulation of T cell mediated immunity (72); positive regulation of B cell mediated immunity (52); positive regulation of natural killer cell mediated immunity (43)
